Gene list: Terpenoid cyclases/protein prenyltransferase alpha-alpha toroid
Species: Homo sapiens
Database: Harmonizome dataset InterPro Predicted Protein Domain Annotations
Link: https://www.ebi.ac.uk/interpro/entry/IPR008930
Set type: protein domain
Association: protein-protein domain associations by sequence similarity to domain signatures
Measurement: association by computational motif search

Genes (13):
A2M, A2ML1, C3, C4A, C4B_2, C5, CD109, CHURC1-FNTB, CPAMD8, LSS, PGGT1B, RABGGTB, TCN2
